Organism: Homo sapiens
Source: DSigDB
Evidence: Therapeutic Target Database

Inhibitor (5):
- CCNA2 (cyclin A2)
- CDK1 (cyclin dependent kinase 1)
- CDK2 (cyclin dependent kinase 2)
- PCNA (proliferating cell nuclear antigen)
- SRC (SRC proto-oncogene, non-receptor tyrosine kinase)

Compound: purvalanol A
